Organism: Rattus norvegicus
Source: miEAA, GO Annotations indirect mature

microRNAs (3):
rno-miR-29a-3p, rno-miR-29c-3p, rno-miR-29b-3p

microRNA set: oxysterol binding (GO:0008142)
